GO term: regulation of kinetochore assembly
Species: Xenopus tropicalis
Database: Gene Ontology annotations
Description: Any process that modulates the rate, frequency, or extent of kinetochore assembly, the aggregation, arrangement and bonding together of a set of components to form the kinetochore, a multisubunit complex that is located at the centromeric region of DNA and provides an attachment point for the spindle microtubules.
Identifier: GO:0090234
Parent terms: is a regulation of chromosome organization; is a regulation of protein-containing complex assembly; is a regulation of organelle assembly
Regulates: regulates kinetochore assembly
Aspect: biological process
Evidence codes: IBA biological aspect of ancestor

Genes annotated directly (1):
- senp6 (SUMO specific peptidase 6): involved in, IBA
